Set: 12213285-table2
Species: Homo sapiens
Database: Harmonizome dataset GeneSigDB Published Gene Signatures
Study: PMID:12213285
Link: http://genesigdb.org/genesigdb/signaturedetail.jsp?signatureId=12213285-table2
Set type: PubMedID
Association: gene-PubMedID associations by PubMedID of publication reporting gene signature
Measurement: association by data aggregation

Genes (11):
CCN2, F2RL1, KLK6, LPAR1, MMP9, NRP1, PLAUR, PPBP, TGFB2, THBS1, VEGFA
